Oligodendrocytes in Cerebrum
Homo sapiens, Enrichr library Descartes Cell Types and Tissue 2021

Set type: marker genes of a cell type
Resource: https://descartes.brotmanbaty.org/bbi/human-gene-expression-during-development/

Genes (70):
- AGMO (alkylglycerol monooxygenase)
- APOD (apolipoprotein D)
- ASIC4 (acid sensing ion channel subunit family member 4)
- ATP13A5-AS1 (ATP13A5 antisense RNA 1)
- BCAS1 (brain enriched myelin associated protein 1)
- BMP8B (bone morphogenetic protein 8b)
- CHAD (chondroadherin)
- CHRM3 (cholinergic receptor muscarinic 3)
- CHRM3-AS2 (CHRM3 antisense RNA 2)
- CLDN11 (claudin 11)
- COL20A1 (collagen type XX alpha 1 chain)
- DCAF4L2 (DDB1 and CUL4 associated factor 4 like 2)
- DMRT2 (doublesex and mab-3 related transcription factor 2)
- ENPP6 (ectonucleotide pyrophosphatase/phosphodiesterase 6)
- ERBB3 (erb-b2 receptor tyrosine kinase 3)
- FA2H (fatty acid 2-hydroxylase)
- FCRLA (Fc receptor like A)
- GAL3ST1 (galactose-3-O-sulfotransferase 1)
- GDF6 (growth differentiation factor 6)
- GDNF (glial cell derived neurotrophic factor)
- GDNF-AS1 (GDNF antisense RNA 1)
- GJB1 (gap junction protein beta 1)
- GPR17 (G protein-coupled receptor 17)
- H1-9P (H1.9 linker histone, pseudogene)
- HMX1 (H6 family homeobox 1)
- KLRC2 (killer cell lectin like receptor C2)
- KLRC3 (killer cell lectin like receptor C3)
- KLRC4 (killer cell lectin like receptor C4)
- KLRC4-KLRK1 (KLRC4-KLRK1 readthrough)
- KLRK1 (killer cell lectin like receptor K1)
- KRT18P10 (keratin 18 pseudogene 10)
- LHFPL3 (LHFPL tetraspan subfamily member 3)
- LINC00237 (long independently transcribed non-coding RNA 237)
- LINC01561 (long independently transcribed non-coding RNA 1561)
- LINC03124 (long independently transcribed non-coding RNA 3124)
- MAG (myelin associated glycoprotein)
- MATN1 (matrilin 1)
- MIR219A2 (microRNA 219a-2)
- MMP16 (matrix metallopeptidase 16)
- MOBP (myelin associated oligodendrocyte basic protein)
- MOG (myelin oligodendrocyte glycoprotein)
- MYRF (myelin regulatory factor)
- MYT1 (myelin transcription factor 1)
- NKX2-2 (NK2 homeobox 2)
- NOVA1-DT (NOVA1 divergent transcript)
- NR0B1 (nuclear receptor subfamily 0 group B member 1)
- NT5E (5'-nucleotidase ecto)
- OLIG1 (oligodendrocyte transcription factor 1)
- OLIG2 (oligodendrocyte transcription factor 2)
- PCDH15 (protocadherin related 15)
- PDGFRA (platelet derived growth factor receptor alpha)
- PLAAT1 (phospholipase A and acyltransferase 1)
- PLPP4 (phospholipid phosphatase 4)
- RN7SL795P (RNA, 7SL, cytoplasmic 795, pseudogene)
- RNU6-564P (RNA, U6 small nuclear 564, pseudogene)
- RNU6-687P (RNA, U6 small nuclear 687, pseudogene)
- RNU6-994P (RNA, U6 small nuclear 994, pseudogene)
- RPL3L (ribosomal protein L3 like)
- SCRG1 (stimulator of chondrogenesis 1)
- SNORD114-17 (small nucleolar RNA, C/D box 114-17)
- SOX10 (SRY-box transcription factor 10)
- SSTR1 (somatostatin receptor 1)
- TENT5B (terminal nucleotidyltransferase 5B)
- TMEM212 (transmembrane protein 212)
- TMEM235 (transmembrane protein 235)
- TNR (tenascin R)
- TNR-IT1 (TNR intronic transcript 1)
- UGT8 (UDP glycosyltransferase 8)
- VSX1 (visual system homeobox 1)
- ZNF365 (zinc finger protein 365)
